Drotrecogin alfa
Homo sapiens, Harmonizome dataset DrugBank Drug Targets

Link: http://www.drugbank.ca/drugs/DB00055
Set type: drug
Association: protein-drug associations by manual literature curation
Measurement: association by literature curation

Genes (12):
- GGCX (gamma-glutamyl carboxylase)
- SERPINB6 (serpin family B member 6)
- PROCR (protein C receptor)
- F2 (coagulation factor II, thrombin)
- SERPINE1 (serpin family E member 1)
- F5 (coagulation factor V)
- SERPINA5 (serpin family A member 5)
- PROS1 (protein S)
- PF4 (platelet factor 4)
- THBD (thrombomodulin)
- CP (ceruloplasmin)
- F8 (coagulation factor VIII)
